increased interscapular fat pad weight
Mus musculus (genes given as human orthologs), Harmonizome dataset MPO Gene-Phenotype Associations

greater than average weight of the encapsulated adipose tissue located between the scapulae (Mammalian Phenotype Ontology, MP_0009294)

Link: http://www.informatics.jax.org/searches/Phat.cgi?id=MP:0009294
Set type: phenotype
Association: gene-phenotype associations from phenotyping studies of knockout mice
Measurement: association by various assays depending on phenotype

Genes (7):
BRD2, GHR, GNAS, HDC, LEP, PNPLA2, PPARG
